# ONECUT1 (one cut homeobox 1)

Organism: Homo sapiens
Source: RegNetwork

Targets (9):
- PDX1 (pancreatic and duodenal homeobox 1)
- NR3C1 (nuclear receptor subfamily 3 group C member 1)
- NEUROG3 (neurogenin 3)
- CREBBP (CREB binding lysine acetyltransferase)
- HNF1B (HNF1 homeobox B)
- MITF (melanocyte inducing transcription factor)
- PROC (protein C, inactivator of coagulation factors Va and VIIIa)
- FOXA2 (forkhead box A2)
- KAT2B (lysine acetyltransferase 2B)
